PEF1
Homo sapiens, Harmonizome dataset Pathway Commons Protein-Protein Interactions

penta-EF-hand domain containing 1. This gene encodes a calcium-binding protein belonging to the penta-EF-hand protein family. The encoded protein has been shown to form a heterodimer with the programmed cell death 6 gene product and may modulate its function in Ca(2+) signaling. Alternative splicing results in multiple transcript variants and a pseudogene has been identified on chromosome 1.[provided by RefSeq, May 2010] (NCBI Entrez Gene Database, 553115)

Link: http://www.ncbi.nlm.nih.gov/gene/553115
Set type: interacting protein
Association: protein-protein associations from low-throughput or high-throughput protein-protein interaction data
Measurement: association by data aggregation

Genes (494):
HNRNPC, NCOA5, FLNC, HERC2, RUVBL2, CKB, PCNA, ACTA2, PDCD6, HNRNPA2B1, KEAP1, DAP3, RBM22, ATG4B, H4C6, RMDN1, GGH, SAFB2, MOV10, DNAJA2, WDR48, SMARCC2, MRPS22, PPIA, HSPB1,
KRT27, BRME1, DAZAP1, DGAT2L7P, MRPS11, PPP2R1A, PRDX2, MAP1B, H2AX, BAG4, ERP29, HSPA4L, PLEC, ENO2, NUP210, ALYREF, ATG4A, RPL13, CSTB, MAP1LC3B, PHB1, BAG3, DOCK7, RCC2, RPL5,
CIZ1, CUL9, PPA1, SEC24C, NAXE, RANBP2, SRSF9, MAP1S, SAFB, MTHFD1L, EXOSC2, KRT78, TIMM50, RBMXL2, MCCC2, EEF1A2, TCP1, SF3B3, ENO1, SERBP1, C1QBP, IQSEC1, DDX20, MAP7D1, GLB1,
ATP5F1A, MCM3, SLC25A5, TKT, SRSF4, HNRNPL, KRT10, SNRPD1, KHDRBS1, PARP1, CALCOCO2, DMRTB1, DNM2, TNRC6B, VPS35, MTAP, NIPSNAP2, GMDS, KRT77, CAD, NACA, EEF1A1, HSPA7, PSMB4, SF3A1,
GRB2, ATG3, OAT, PRPF39, FUS, EIF5A, CPS1, TUBB, MAP1LC3A, RNPS1, ERO1A, TUBA3C, HSP90B1, KYAT3, MRPS14, UBC, PDIA4, NUP214, RPTN, POFUT1, RASSF1, RPS10, IARS1, MTHFD1, SLC25A3,
P3H1, ZNF326, SNRPE, RPL22, CALM1, RPL6, HSD17B10, CUL3, KRT71, GMPS, CTSD, KRT5, IRS4, CCT6A, HNRNPF, DHX15, CCT5, GPI, SET, TOR1A, BTF3, CLINT1, HNRNPA0, PRDX6, EEF1D,
TRAP1, CLU, RPS14, SEC23A, SLC25A6, MSH6, STK3, TPR, LGALS3BP, NSMAF, RPL18, HNRNPAB, PSMB5, RPL21, ZCCHC8, GLO1, GFAP, YLPM1, DENND3, SRSF10, NME1, ERH, TUBB4B, NPM1, SRP9,
NUP88, RBM14, JUP, SRPX, VAT1, MATR3, SQSTM1, RPL38, HADHB, KRT16, HSPA5, KRT2, RPS20, RBM15B, KRT24, HACD3, DAZAP2, SRSF7, DYNC1LI1, XRCC5, ALDOA, PURA, RPS13, AGO2, ACTB,
HSP90AB1, SPTBN1, RPS3, TUBA1C, SNRNP200, KLHL12, DARS1, RRP1, MDH2, HSPA9, RBM3, EEF1B2, EFTUD2, FYCO1, LDHB, ALG2, SDHA, DDX41, TRIM21, KHSRP, DHX9, DNAJC7, COXFA4, PLOD3, SEC24B,
SLC25A13, HNRNPUL2, EIF5A2, RPL8, LTV1, ELAVL1, SPTAN1, SOD2, LAMTOR3, PDHB, TOR1B, KRT13, SNRPD3, AGO1, PHB2, ACTBL2, HNRNPM, DHX8, HADHA, SNRPG, RPL31, STK4, HNRNPR, TRA2A, NAP1L1,
RPS16, CALR, PPP1CC, COPB1, ILF2, MIF, RBBP6, AIFM1, RPS8, YBX3, NEK1, ANXA5, PTGES2, RPS2, SNRPC, RBM12B, SHMT1, DLD, RPLP1, CTPS1, IGF2BP1, RPL3, HNRNPK, PRDX4, ZNF207,
AGO3, RPL11, HSPA6, KCNH2, PHGDH, CMBL, CSNK2A1, SYNCRIP, NR0B2, ZNF638, HSPA8, FLNB, UBA52, PRPF6, NONO, HNRNPU, P4HA2, CSNK2A2, GRWD1, GABARAP, HYOU1, EEF1G, HNRNPH2, HSP90AA1, MYCBP2,
CHTOP, PRPF8, KRT9, EPRS1, PSMB3, MAP4, F8, TECR, MAT2A, YWHAZ, HSP90AB2P, SRSF1, MSI2, FOXK1, DSG1, RASSF5, AMPD1, SSBP1, CCT3, EIF4A1, HIBCH, DYNC1H1, GSTP1, LUC7L2, PRKCI,
MAP1A, CYP2C8, RPL18A, NUDT21, CCT2, HSPD1, IQCB1, DDX5, RCBTB1, HNRNPDL, RPL23A, PCBP2, PAICS, TXN, SAMHD1, P4HB, PRKAR2A, AHCY, PRDX3, PRKCSH, PRPF38B, CARM1, TXNDC12, YWHAE, HSPA1L,
PKM, PDIA6, CFL1, DLAT, TAGLN2, DDX17, RAB11B, RBM39, FLG, HNRNPH3, CAPZB, NUDT1, NUCLEOLIN, CCT8, YAE1, SRRM2, TUBB2A, PLOD1, RPS17, KPNA2, BUB3, TUBB1, XPNPEP3, S100A9, TUFM,
MSN, LMNA, RPS4X, PRDX1, C18orf32, ALB, NFKB1, FLG2, APOBEC3B, GABARAPL2, HEXA, PCMT1, RTCB, HNRNPD, RPL14, CLTC, SEC61A1, ALDH1B1, TRIM28, CPSF6, H1-2, HNRNPH1, DDX3X, TIA1, TARDBP,
TFG, FKBP10, KRT14, ATP1A1, CORO1C, SRSF2, TRIM41, SRRT, RBM15, TGM3, KRT75, MARS1, SLC16A1, BEND5, CLTCL1, MMP2, PDCD6IP, RBMX, HNRNPA3, HSPA4, PFN1, TTN, MYO1B, ANAPC1, RPS9,
ALDH3A2, TIAL1, RPLP0, TMEM160, SRSF3, EIF2S2, IQGAP2, DDX1, CCT4, DNAJA1, HNRNPCL1, YWHAB, PTBP1, U2AF2, RUVBL1, DSP, CSTA, XRCC6, EEF2, DNAJC10, VIM, HSPH1, ILF3, TUBA4A, SFPQ,
PGK1, FAM91A1, XRN2, PRKDC, SUMF2, FOXK2, PABPC1, ANXA2, CCT7, RPL12, HNRNPUL1, UBE2L3, ATG7, S100A4, KRT1, SSB, ABHD10, THOC6, H2BC21, RPN2, TAF15, CPAP, SSR4, RPL4, GART,
AHSA1, FASN, PDXK, TXNDC5, NIPSNAP1, LRRC47, RPLP2, GAPDH, SNRPB, ATP5F1B, HSPA1B, GANAB, HUWE1, EWSR1, STRBP, POFUT2, KRT76, DOK1, HNRNPA1
